Disease: Myeloproliferative Neoplasm, Unclassifiable
Species: Homo sapiens
Database: DisGeNET, all sources
UMLS: C1333046
Class: Neoplastic Process

Score 0.3 or more (1):
- PDGFRB (platelet derived growth factor receptor beta)

Score below 0.1, mostly text-mined (7):
- JAK2 (Janus kinase 2)
- TET2 (tet methylcytosine dioxygenase 2)
- BCR (BCR activator of RhoGEF and GTPase)
- CBL (Cbl proto-oncogene)
- NPM1 (nucleophosmin 1)
- PRB1 (proline rich protein BstNI subfamily 1)
- SRSF2 (serine and arginine rich splicing factor 2)
